PMC7924267-media-7.xlsx-WTA PanCK Alveolar up-Unnamed 0
Homo sapiens, Enrichr library Rummagene signatures

Study: PMC7924267
Set type: gene sets mined from supplementary tables of open-access papers
Resource: https://rummagene.com/

Labelled up (578):
GHSR, FBXO6, WDR17, GDF1, PSMB9, IDH1, SNU13, KIR2DL3, MRPS21, TMED2, SIM2, MOCS2, PSG6, TMEM184C, TAPBP, PITHD1, COL3A1, FBL, CDKN2A, OLFM4, SMU1, KRT16, COPS4, NICN1, ITPR3,
RNF213, CCKBR, KIR2DS2, GDF15, VSTM2L, KIR2DL1, EDDM3B, KIR3DL1, CTSC, FASTKD4, NDUFB2, MID1IP1, DCXR, LACTB2, SFTA2, CPXM2, TSHZ2, KCND1, CPS1, OBP2A, RNPEPL1, CGA, TMPO, SPATA2L, FAM162A,
EIF2B1, PPIB, ERCC5, PMVK, GOLGA3, SERINC2, NRIP3, DNAJC15, PPARG, FOXC1, MLPH, FABP5P3, KIR2DS1, LZTR1, PRDX2, OR4X2, PRPF39, MAGEC2, CDH1, SLC8A1, ZNF654, DMBT1, FASN, KRT6C, MICAL2,
MGRN1, EPCAM, PSMA3, FAT2, GDE1, PARP12, OR51Q1, NAT14, REV1, GARIN1B, SNCG, E2F3, MISP, PMAIP1, REEP5, LKAAEAR1, SPINT1, LTB4R2, THOP1, LGMN, IREB2, IFI27, MMP28, COMMD4, SACK1H,
KRT19, MPST, GUCY2F, IRF7, TLE3, NPM1, MRPL12, TNRC18, OASL, TMEM164, RPS19, ADD2, HCRTR1, CHPF, TALDO1, CCDC137, LRMDA, SCRN3, GDI2, ZCCHC13, HDAC2, DENND4C, FXYD1, DLG2, IRAK1,
H3C14, DBI, HAPLN3, AHCYL2, LTBR, POLD4, PYGB, C1QTNF4, CFD, NDUFC1, LGALS3BP, OAS3, SEMA3C, CELF5, PALMD, DDX60, CTSH, SLC25A39, C3, DYRK1A, EPSTI1, F3, OTOA, TRIM28, GPC4,
KDELR1, TRPA1, VDR, CNDP2, CDC50A, HAS1, CLDN11, LAMP3, OR8D2, PFN1, APRT, CUX1, OR51S1, GSTP1, PGAM2, STOML2, CDCA8, LIPH, ST14, TRIO, HSBP1, GRIA1, H2AC8, MX1, TGFBR1,
LMAN2, FAM50A, ADAMTS17, ADAM20, GIT1, CACNA1E, KRT7, H2AC7, PCGF2, FADS2, LRP11, KIR2DS4, COL6A3, OCIAD2, CEACAM5, CA4, SPINT2, PAXBP1, HCRT, ABCC1, NSUN5, PRLHR, FOXF1, PLD6, SLC34A2,
SCD, RPS27L, H3C15, ASF1A, POU5F1B, CCT3, CYP2A6, ESRP2, JPH4, RAB27B, CYP2A13, ROBO2, KIR2DS5, MX2, BTG4, NAPSA, CLDN7, RAMP3, SFXN5, UBE2L3, CCND1, COL19A1, ERGIC1, AREG, TKT,
PLK1, TNFRSF21, AMOTL2, SMR3B, RASEF, C1QL1, INPPL1, SKA2, FBN1, SSNA1, NCAN, H2AC4, LSR, IFITM3, DDX4, ACY1, RABL6, PDXK, PRELID1, CSPG4, TMED10, SFN, CSTB, FCHO2, KIR2DS3,
COL4A1, PSG1, ISG15, IFI44L, CPPED1, KIR2DP1, DDTL, PLEKHN1, S100A14, CLPTM1L, TMEM125, CYB5D1, DKK1, ARHGAP8, CAPG, PSMB2, CPE, FZD2, REG4, ILF2, ENO1, BCL2L1, TRAM1, NEUROG3, STAT1,
H3C13, PML, DDAH1, ITGA3, LALBA, MDGA1, PDE1A, LSM4, ENPP3, RNF115, GTF3C2, IFI27L1, EIF4B, ADAM2, TAPT1, RHOBTB2, EREG, ABCC10, PSG4, KRT8, TIPARP, NDST1, DUSP7, RGL3, ST3GAL5,
COBLL1, CFB, SQSTM1, RANBP2, KRTCAP2, MEIOSIN, HAO1, FBLN7, KIR3DL3, PSG7, PSMA4, MEX3D, EMP3, SYNGR2, KIR2DL5B, KIR2DL5A, ELOVL1, SERPINE1, DVL1P1, HLA-DQB1, GRID2, PFKFB2, KIRREL1, PSMB8, PLD3,
COL4A6, H2BC5, TADA2A, RDH16, CHRM1, H1-5, METTL16, EN1, DNPEP, IFRD1, RPS6KB2, CEBPD, PHLDA2, EIF2A, FYB1, CEACAM7, EN2, COX5A, CCDC63, HILPDA, OLFML3, MED17, SFTPB, ASPH, CDH3,
NELL2, MALL, PURA, SSBP1, COL6A1, ATP5MK, MUC1, BOLA2, CAMK2N1, CKS1B, RUVBL2, GPR39, PLXNB3, MLYCD, STMN1, CTNND2, PSG9, NPC2, MAPKAPK3, CBR1, KIR3DS1, ITGB4, LLGL2, AHCY, PKM,
COX6B1, NT5C3A, DVL1, LBHD1, ERRFI1, EIF2S3, IFIT1, TRAM2, DSG2, TMED3, MLX, COX7B, ALPL, FAIM2, EIF4A1, EIF2S3B, KRT73, CHD2, OAS1, HLA-DQB2, FABP5, CTTN, CSN2, SERINC3, POLR2K,
DNAJA1, DOCK5, SEC61G, ETFA, GDI1, PARM1, SLC6A14, WDR81, KIR2DL2, CAPN8, TNFRSF12A, CYP2A7, NME7, GFRA2, IFIT3, DDT, YWHAQ, NT5C, ELAVL3, PIK3R6, CDCP1, HACD3, CCDC22, CDKL5, LRTM1,
XPO1, ADGRF1, KLF5, PSG3, CLDN1, AK2, HCRTR2, RBCK1, LY6E, SDHB, MYOF, CDCA4, MNMIP1, KIFBP, ABLIM1, ABCC3, ERN1, LRRK2, TM7SF3, ANKRD66, IFI27L2, ANP32B, EIF4EBP1, ZNF143, LDHB,
FLII, CREB3L1, BOLA2B, SNX14, PPA1, RAB25, DSC3, TMEM178B, GYPC, ACAD9, SCNN1A, GLS, SEMA6C, COX8A, ARPC1B, ZDHHC12, DNPH1, VPS41, ACTBL2, KRT6A, EBP, RPS2, CYB5A, RLBP1, CASC3,
FGFRL1, PARD6B, OR5P2, RAN, KIR3DL2, SOX4, PSG8, CAPN1, MIA, TRAPPC1, POU5F1, PFKP, TECR, ACTL7B, CHID1, PARP14, MGST1, LMO3, STAT2, PPIA, AQP3, OBP2B, CLUH, FRZB, IGHMBP2,
IFIT1B, WNT7B, TAP1, HBZ, SF3B5, EDDM3A, DUS1L, CYC1, PRSS21, TXNDC17, TMEM41B, CEACAM6, TMEM45B, GPR85, KIR3DP1, KRT6B, TMX3, GALE, MAZ, AIFM2, SLC31A1, DR1, UBE2L5, PGGT1B, SGPP2,
ADGRG3, LRGUK, CSNK2A2, CCT4, SOX2, PTK6, IL12B, TTYH1, BAX, KIR2DL4, KRT18, MDH2, WDR89, KDM2A, ID1, GALNT2, PSMA2, MAPK13, KIAA1143, EP300, LPCAT1, GALNT3, TMEM14A, ECHS1, IFITM1,
ULK2, WFDC2, RNPC3, AGRN, NMT1, RPS5, PSME2, PKP3, ACAA2, SCFD1, CEACAM1, NSUN5P2, CNIH4, LMO7, NABP1, CCDC124, CGN, HMGA1, PDZK1IP1, ATP1B1, SPATA20, IFIT2, LTA4H, NKX2-1, NDUFS5,
GFRA3, GPER1, CRYGB
